Organism: Homo sapiens
Source: Enrichr library Virus-Host PPI P-HIPSTer 2020
Set type: human proteins that interact, or are predicted to interact, with a virus or viral protein
Resource: http://phipster.org/

Genes (23):
- APP (amyloid beta precursor protein)
- BRCA1 (BRCA1 DNA repair associated)
- CD46 (CD46 molecule)
- CD55 (CD55 molecule (Cromer blood group))
- CSNK2A1 (casein kinase 2 alpha 1)
- FN1 (fibronectin 1)
- GRB2 (growth factor receptor bound protein 2)
- ICAM1 (intercellular adhesion molecule 1)
- ITGA4 (integrin subunit alpha 4)
- NPM1 (nucleophosmin 1)
- SELP (selectin P)
- SFN (stratifin)
- SRC (SRC proto-oncogene, non-receptor tyrosine kinase)
- STAT1 (signal transducer and activator of transcription 1)
- STAT3 (signal transducer and activator of transcription 3)
- SVEP1 (sushi, von Willebrand factor type A, EGF and pentraxin domain containing 1)
- VCAM1 (vascular cell adhesion molecule 1)
- YWHAB (tyrosine 3-monooxygenase/tryptophan 5-monooxygenase activation protein beta)
- YWHAE (tyrosine 3-monooxygenase/tryptophan 5-monooxygenase activation protein epsilon)
- YWHAG (tyrosine 3-monooxygenase/tryptophan 5-monooxygenase activation protein gamma)
- YWHAH (tyrosine 3-monooxygenase/tryptophan 5-monooxygenase activation protein eta)
- YWHAQ (tyrosine 3-monooxygenase/tryptophan 5-monooxygenase activation protein theta)
- YWHAZ (tyrosine 3-monooxygenase/tryptophan 5-monooxygenase activation protein zeta)

Gene set: Human rhinovirus A43 1B
